intracellular iron ion homeostasis
Homo sapiens, Gene Ontology annotations

A homeostatic process involved in the maintenance of a steady state level of iron ions within a cell.

Identifier: GO:0006879
Synonyms: cellular iron ion homeostasis
Parent terms: is a intracellular monoatomic cation homeostasis; is a inorganic ion homeostasis
Child terms with annotated genes: iron import into cell (6)
Aspect: biological process
Evidence codes: IBA biological aspect of ancestor; IDA direct assay; IEA electronic annotation; IEP expression pattern; IGI genetic interaction; IMP mutant phenotype; ISS sequence or structural similarity; NAS non-traceable author statement; TAS traceable author statement

Genes annotated directly (69):
- TF (transferrin): involved in, IGI with TFR2 (part of cellular response to iron ion) PMID:18353247; IEA
- CYB561 (cytochrome b561): involved in, IBA; IEA
- HMOX1 (heme oxygenase 1): involved in, IDA (occurs in liver) PMID:17915953; IMP PMID:22989377
- SMAD1 (SMAD family member 1): involved in, IDA PMID:31800957
- ATP13A2 (ATPase cation transporting 13A2): involved in, IMP (occurs in dopaminergic neuron) PMID:26818499
- NUBP1 (NUBP iron-sulfur cluster assembly factor 1, cytosolic): involved in, IMP PMID:18573874
- SCARA5 (scavenger receptor class A member 5): involved in, ISS; IBA; IEA
- ABCB6 (ATP binding cassette subfamily B member 6 (LAN blood group)): involved in, NAS PMID:11977179
- SLC40A1 (solute carrier family 40 member 1): involved in, IMP PMID:12091367
- SLC22A17 (solute carrier family 22 member 17): involved in, TAS
- RBX1 (ring-box 1): involved in, NAS PMID:19762597
- NDFIP1 (Nedd4 family interacting protein 1): involved in, IMP PMID:18776082
- SMAD5 (SMAD family member 5): involved in, IDA PMID:31800957; TAS PMID:31800957
- TFR2 (transferrin receptor 2): involved in, TAS PMID:15319276; IDA (part of cellular response to iron ion) PMID:18353247
- ATP6V1A (ATPase H+ transporting V1 subunit A): involved in, IMP PMID:28296633
- GDF2 (growth differentiation factor 2): involved in, TAS PMID:20406889; IEA
- FXN (frataxin): involved in, IMP PMID:18160053; IEA
- BOLA1 (bolA family member 1): involved in, NAS PMID:27519415
- ABCB7 (ATP binding cassette subfamily B member 7): involved in, IMP PMID:30765471; ISS; IBA; IEA
- BMP2 (bone morphogenetic protein 2): involved in, IDA PMID:31800957
- BOLA2 (bolA family member 2): involved in, IDA PMID:27519415; IEA; IBA
- FTH1 (ferritin heavy chain 1): involved in, NAS PMID:30325535; NAS PMID:38714719; TAS PMID:6589621; IEA
- CP (ceruloplasmin): involved in, IDA PMID:14623105; IMP PMID:16150804; IMP PMID:29183916; TAS PMID:9445478; 1 more
- B2M (beta-2-microglobulin): involved in, IDA (part of cellular response to iron ion) PMID:18353247
- HAMP (hepcidin antimicrobial peptide): involved in, IDA PMID:15514116; IEA; IBA
- ACVR2B (activin A receptor type 2B): involved in, IDA PMID:31800957; TAS PMID:31800957
- VMA22 (vacuolar ATPase assembly factor VMA22): involved in, IMP PMID:28296633
- SOD1 (superoxide dismutase 1): involved in, ISS
- MECR (mitochondrial trans-2-enoyl-CoA reductase): acts upstream of, IMP PMID:37653044
- SLC46A1 (solute carrier family 46 member 1): involved in, TAS
- FTMT (ferritin mitochondrial): involved in, IDA PMID:11323407; IDA PMID:18160053; IEA
- GLRX5 (glutaredoxin 5): involved in, NAS PMID:27519415; NAS PMID:27532772
- CISD1 (CDGSH iron sulfur domain 1): involved in, IBA
- CYB561A3 (cytochrome b561 family member A3): involved in, ISS; IBA; IEA
- MT-RNR2 (mitochondrially encoded 16S RNA): involved in, NAS PMID:15567815
- ATP6AP1 (ATPase H+ transporting accessory protein 1): involved in, IMP PMID:28296633
- CUL1 (cullin 1): involved in, NAS PMID:19762597
- HFE (homeostatic iron regulator): involved in, IDA PMID:10085150; IDA (part of cellular response to iron ion) PMID:18353247
- BMP6 (bone morphogenetic protein 6): involved in, IDA PMID:29695288; IDA PMID:31800957; ISS (occurs in hepatocyte; occurs in pancreatic acinar cell; occurs in heart; occurs in renal convoluted tubule)
- ALAS2 (5'-aminolevulinate synthase 2): involved in, ISS
- MYC (MYC proto-oncogene, bHLH transcription factor): involved in, IDA PMID:9924025
- ERFE (erythroferrone): involved in, ISS; IEA
- TFRC (transferrin receptor): involved in, TAS PMID:10192390; NAS PMID:1871153
- PICALM (phosphatidylinositol binding clathrin assembly protein): involved in, IMP PMID:22952941
- FBXL5 (F-box and leucine rich repeat protein 5): involved in, IMP PMID:19762596; IEP PMID:19762597; NAS PMID:19762597; IEA
- SLC11A1 (solute carrier family 11 member 1): involved in, IMP PMID:16510578; IBA
- HJV (hemojuvelin BMP co-receptor): involved in, ISS (occurs in hepatocyte; occurs in liver; occurs in spleen); IEA
- TMPRSS6 (transmembrane serine protease 6): involved in, ISS (occurs in liver)
- ACVR1 (activin A receptor type 1): involved in, TAS PMID:31800957
- FTL (ferritin light chain): involved in, NAS PMID:30325535; NAS PMID:38714719; TAS PMID:7492760; IEA
- SLC11A2 (solute carrier family 11 member 2): involved in, TAS; IBA
- ATP6V1G1 (ATPase H+ transporting V1 subunit G1): involved in, IMP PMID:28296633
- NCOA4 (nuclear receptor coactivator 4): involved in, NAS PMID:38714719; IEA
- SMAD9 (SMAD family member 9): involved in, IDA PMID:31800957; TAS PMID:31800957
- ISCU (iron-sulfur cluster assembly enzyme): involved in, IDA PMID:16517407; IDA PMID:23508953; IBA
- FRRS1 (ferric chelate reductase 1): involved in, ISS; IBA
- SKP1 (S-phase kinase associated protein 1): involved in, NAS PMID:19762597
- HEPHL1 (hephaestin like 1): involved in, IMP PMID:31125343
- SMAD4 (SMAD family member 4): involved in, ISS; IEA
- VMA12 (vacuolar ATPase assembly factor VMA12): involved in, IMP PMID:28296633
- HPX (hemopexin): involved in, TAS PMID:3855550; IEA
- GLRX3 (glutaredoxin 3): involved in, IDA PMID:27519415; IBA
- ATP6V0A2 (ATPase H+ transporting V0 subunit a2): involved in, IMP PMID:28296633
- IREB2 (iron responsive element binding protein 2): involved in, IMP PMID:30915432; TAS; IBA
- FLVCR1 (FLVCR choline and heme transporter 1): involved in, TAS
- ATP6V0D1 (ATPase H+ transporting V0 subunit d1): involved in, IMP PMID:28296633
- CYBRD1 (cytochrome b reductase 1): involved in, IDA PMID:14499595; IBA
- BOLA3 (bolA family member 3): involved in, NAS PMID:27532772
- ACO1 (aconitase 1): involved in, TAS; IBA

Genes annotated directly: involved in, IEA (4):
- FTH1P19 (ferritin heavy chain 1 pseudogene 19)
- EGLN1 (egl-9 family hypoxia inducible factor 1)
- FTHL17 (ferritin heavy chain like 17)
- BDH2 (3-hydroxybutyrate dehydrogenase 2)

Complexes and other annotated entities (7):
- Autophagic ferritin degradation complex: involved in, NAS PMID:38714719
- BOLA2-GLRX3 iron-sulfur cluster assembly complex: involved in, IDA PMID:27519415
- FTH1-FTL, Ferritin complex: involved in, NAS PMID:30325535
- Mitochondrial BOLA1-GLRX5 iron-sulfur cluster assembly complex: involved in, NAS PMID:27519415
- Mitochondrial BOLA3-GLRX5 iron-sulfur cluster assembly complex: involved in, NAS PMID:27532772
- Nuclear Ferritin complex, FTH1: involved in, NAS PMID:30325535
- SCF E3 ubiquitin ligase complex, FBXL5 variant: involved in, NAS PMID:19762597

Further genes annotated to more specific terms (2):
- SLC39A14 (solute carrier family 39 member 14)
- SLC39A8 (solute carrier family 39 member 8)
